Organism: Homo sapiens
Source: ChEA3 tissue library, liver
Content: genes co-expressed with the factor in samples of this tissue

Co-expressed genes (300):
ZNF141, DNAJB14, CENPC, LNPEP, SMC5, ICE2, REST, GABPB1, SP3, CTDSPL2, ZNF708, MCPH1, TRPM7, SCAF11, TMEM161B, SLF2, MATR3, SENP6, ZNF12, ZNF548, KRIT1, SMARCA5, ZRANB2, SMARCAD1, ZNF136,
RAPGEF6, MTREX, EPC1, RELCH, ZNF559, SMARCA2, ZNF254, RICTOR, CREB1, PDE7A, MARCHF7, MORC3, ZNF549, ATAD2B, RSBN1, DDX17, PIK3C3, RSRC2, CCNT2, ATM, PRMT9, RP11-488L18.4, MTF2, DICER1, CNOT6L,
LCOR, RBM26, OGA, TOP2B, ZNF184, DDX6, TTC14, RESF1, HP1BP3, DMTF1, REV1, DTWD1, KLHL8, RPS6KB1, KRABD5, UBE3A, KIDINS220, UHRF2, RFX3, DENND6A, SENP7, TTC21B, ZBTB11, CHD1, CEP120,
DDHD1, PCF11, BCLAF1, TENT2, UBE2D3, ZFYVE16, ZNF649, SLK, N4BP2L2, APC, CLK4, ZNF207, PCM1, USP25, ARK2N, GPALPP1, ATP8B4, PRP4K, ATP6V0A2, TBCK, POLK, PPP1R12A, PUS7L, C21orf91, VPS13C,
PHIP, YTHDC2, CEP97, EDRF1, CLASP2, SCAF8, NRIP1, PJA2, AKAP11, CYLD, HAUS3, CMTR2, SMCHD1, CERKL, ZNF654, CDC14A, ARHGEF6, HYCC2, GTF3C3, ZBTB1, SRSF10, AFF1, PNISR, RBM12B, LIN54,
MFAP3, THAP9, ARAP2, KDM5A, SLC30A9, PTAR1, HNRNPDL, TOPORS, ZZZ3, CNOT2, ZNF24, ZNF292, CEBPZ, ZNF780B, ZMYM4, DHX15, ZNF430, NAA25, MED28, SMG1P2, ZFC3H1, EPS15, ZNF43, GABPA, SMAD4,
MPHOSPH9, STRN, MCTP2, LTN1, RP11-673E1.3, CEP192, WRN, RIF1, DMXL1, ZNF776, CDK17, TRA2B, TAF1, BRWD1, FAM13B, DOCK8, CEP85L, ZNF800, ZNF280C, LRRC70, DPP8, DOCK2, API5, TET1, RP11-437B10.1,
HELQ, MGA, ALG10B, ZDHHC17, SLC12A6, CREBRF, INO80D, ZNF256, S100PBP, AQR, DCAF16, ZNF260, PNRC2, PAXBP1, TPP2, PDS5A, PDS5B, MSL2, TNKS2, SP4, GPATCH2L, RRN3, SRSF7, PRDM2, ZNF84,
HIPK1, CNTRL, PBRM1, ZDHHC21, ZSCAN12, XPO4, PPP6R3, WDR7, TCERG1, ZNF235, FNIP1, ZNF225, DDX5, CLK1, USP33, USP47, LATS1, RP11-33B1.1, IL12RB2, CCDC66, ZNF791, USP45, MKLN1, NSD3, ETNK1,
ZNF197, TCF12, DYRK1A, ELF2, MDM2, STXBP5, USP49, ZNF273, MYSM1, PPIP5K2, RFX7, ZNF529, AP4E1, SRSF3, EFCAB7, ZNF850, ZNF493, ZGRF1, PSPC1, ZNF507, WAPL, SRSF5, ZNF772, TET2, ZNF417,
GCC2, ZNF678, BIRC6, ARFGEF1, NCBP3, ZNF845, UBR1, FOXN2, DDHD2, ZDHHC20, INTS6L, RC3H1, ZNF770, PIKFYVE, ZNF85, PCNX4, SF3B1, MSANTD2, TTBK2, ANKRD36C, ZNF790, UBR5, ZNF737, WDFY3, ZNF571,
ZNF93, MLLT10, KAT6B, USP34, GPBP1, ZNF484, ZNF274, KDM3B, LEMD3, SPIN4, ERI2, ARHGAP12, CCP110, TRIM33, ZNF544, TRAPPC11, RASA1, CHD9, CPAP, SHPRH, GIGYF2, KDM4C, HECA, ZNF14, BACH1

Transcription factor: ZNF721 (zinc finger protein 721)
